Gene set: negative regulation of rna catabolic process
Species: Homo sapiens
Database: Harmonizome dataset GO Biological Process Annotations 2015
Description: Any process that stops, prevents or reduces the frequency, rate or extent of RNA catabolic process. (Gene Ontology, GO_1902369)
Link: http://amigo.geneontology.org/amigo/term/GO:1902369
Set type: biological process

Genes (7):
DHX34, LRPPRC, NBAS, PABPC1, SECISBP2, SLIRP, TOB1
